base-excision repair, AP site formation via deaminated base removal
Schizosaccharomyces pombe, Gene Ontology annotations

A base-excision repair, AP site formation process occurring via excision of a deaminated base.

Identifier: GO:0097510
Parent terms: is a base-excision repair, AP site formation
Aspect: biological process
Evidence codes: IBA biological aspect of ancestor

Genes annotated directly (1):
- ung1 (uracil-DNA N-glycosylase Ung1): involved in, IBA
